GOBP_EOSINOPHIL_DIFFERENTIATION
Mus musculus, MSigDB 2026.2.Mm, GO biological process

eosinophil differentiation

Exact source: GO:0030222

Members (8):
- Il5ra (interleukin 5 receptor, alpha)
- Gata2 (GATA binding protein 2)
- Lyn (Lyn proto-oncogene, Src family tyrosine kinase)
- Trib1 (tribbles pseudokinase 1)
- Il25 (interleukin 25)
- Stat5a (signal transducer and activator of transcription 5A)
- Il5 (interleukin 5)
- Gata1 (GATA binding protein 1)
